Organism: Homo sapiens
Source: Gene Ontology annotations
Aspect: molecular function
Evidence codes: IBA biological aspect of ancestor; IDA direct assay; IEA electronic annotation; TAS traceable author statement

Genes annotated directly (1):
- UROD: enables, IDA PMID:11069625; IDA PMID:11719352; IDA PMID:12071824; IDA PMID:14633982; 5 more

GO term: uroporphyrinogen decarboxylase activity
Catalysis of the reaction: uroporphyrinogen-III = coproporphyrinogen + 4 CO2.
Identifier: GO:0004853
Parent terms: is a carboxy-lyase activity
